regulation of platelet-derived growth factor production (GO:0090361)
Mus musculus, miEAA, GO Annotations indirect mature

microRNAs (6):
- mmu-miR-466i-3p
- mmu-miR-362-3p
- mmu-miR-3473c
- mmu-miR-329-3p
- mmu-miR-181a-5p
- mmu-miR-9-5p
